Organism: Homo sapiens
Source: Harmonizome dataset DisGeNET Gene-Disease Associations
Set type: disease
Association: gene-disease associations curated from genetic association studies
Measurement: genetic association by data aggregation from genome-wide association and other genetic association studies

Genes (61):
- IL6 (interleukin 6)
- TNFRSF11B (TNF receptor superfamily member 11b)
- GAPDH (glyceraldehyde-3-phosphate dehydrogenase)
- WNT1 (Wnt family member 1)
- FGB (fibrinogen beta chain)
- PDLIM4 (PDZ and LIM domain 4)
- VCL (vinculin)
- TLN1 (talin 1)
- CA2 (carbonic anhydrase 2)
- GPD2 (glycerol-3-phosphate dehydrogenase 2)
- GSN (gelsolin)
- GPX1 (glutathione peroxidase 1)
- CYP24A1 (cytochrome P450 family 24 subfamily A member 1)
- TPM4 (tropomyosin 4)
- GORAB (golgin, RAB6 interacting)
- SOD2 (superoxide dismutase 2)
- RSU1 (Ras suppressor protein 1)
- ATIC (5-aminoimidazole-4-carboxamide ribonucleotide formyltransferase/IMP cyclohydrolase)
- ACTG1 (actin gamma 1)
- REN (renin)
- CCT2 (chaperonin containing TCP1 subunit 2)
- U2AF1 (U2 small nuclear RNA auxiliary factor 1)
- TPI1 (triosephosphate isomerase 1)
- PARK7 (Parkinsonism associated deglycase)
- VDR (vitamin D receptor)
- ADCY5 (adenylate cyclase 5)
- WDR1 (WD repeat domain 1)
- OXCT1 (3-oxoacid CoA-transferase 1)
- IDH2 (isocitrate dehydrogenase (NADP(+)) 2)
- PRDX3 (peroxiredoxin 3)
- CALCR (calcitonin receptor)
- CLEC11A (C-type lectin domain containing 11A)
- TGFB1 (transforming growth factor beta 1)
- COL1A1 (collagen type I alpha 1 chain)
- FGA (fibrinogen alpha chain)
- PGLS (6-phosphogluconolactonase)
- PTH (parathyroid hormone)
- ENO1 (enolase 1)
- ANTXR2 (ANTXR cell adhesion molecule 2)
- LRP5 (LDL receptor related protein 5)
- PSMA2 (proteasome 20S subunit alpha 2)
- PNP (purine nucleoside phosphorylase)
- RAB7B (RAB7B, member RAS oncogene family)
- LTF (lactotransferrin)
- CAP1 (cyclase associated actin cytoskeleton regulatory protein 1)
- IL6R (interleukin 6 receptor)
- PLEK (pleckstrin)
- PSMA5 (proteasome 20S subunit alpha 5)
- ZDHHC13 (zDHHC palmitoyltransferase 13)
- KL (klotho)
- COL1A2 (collagen type I alpha 2 chain)
- MGLL (monoglyceride lipase)
- GPC6 (glypican 6)
- PKM (pyruvate kinase M1/2)
- ANXA2 (annexin A2)
- POMC (proopiomelanocortin)
- TNFSF11 (TNF superfamily member 11)
- CYP19A1 (cytochrome P450 family 19 subfamily A member 1)
- P4HB (prolyl 4-hydroxylase subunit beta)
- DAAM2 (dishevelled associated activator of morphogenesis 2)
- TUBA1B (tubulin alpha 1b)

Gene set: Post-Traumatic Osteoporosis
Link: https://www.disgenet.org/browser/0/1/0/C0751406
